Organism: Homo sapiens
Source: Rat Genome Database disease ontology annotations
Evidence codes: EXP inferred from experiment; IAGP association of genotype and phenotype; ISO sequence orthology; ISS sequence or structural similarity

Genes annotated directly (5):
- ASPA (aspartoacylase): EXP from CTD PMID:17027983; IAGP from OMIM; IAGP from ClinVar PMID:10909858; 5 more | susceptibility, IAGP PMID:8252036
- CSPG4 (chondroitin sulfate proteoglycan 4): ISO PMID:19739253
- GLUD1 (glutamate dehydrogenase 1): ISO PMID:15016427
- SOD2 (superoxide dismutase 2): ISS from MouseDO
- SPATA22 (spermatogenesis associated 22): IAGP from ClinVar PMID:25741868

Disease: Canavan disease
A leukodystrophy characterized by onset in early infancy, atonia of neck muscles, hypotonia, hyperextension of legs and flexion of arms, blindness, severe mental defect, megalocephaly, and death by 18 months on the average that has material basis in homozygous or compound heterozygous mutation in ASPA gene encoding aspartoacylase on chromosome 17p13.
Identifier: DOID:3613
Synonyms: ACY2 deficiency; Aminoacylase 2 Deficiency; ASPA Deficiency; Aspartoacylase Deficiency; Aspartoacylase Deficiency Disease; ASP Deficiency
Parent terms: is a autosomal recessive disease; is a leukodystrophy; is a Nervous System Heredodegenerative Disorders
